ubiquitin-like protein ligase binding (GO:0044389)
Caenorhabditis elegans, WormEnrichr library GO Molecular Function 2018

Set type: genes annotated to a Gene Ontology molecular function

Genes (33):
cul-3, ify-1, bath-43, bath-42, let-70, ubc-15, par-1, unc-45, ned-8, cyb-1, cul-6, ubq-2, rpt-2, bath-41, dlk-1, bath-44, mel-26, daf-16, ufd-2, cul-1, ubq-1, sop-2, ppm-2, rps-27A, ubc-18,
ubc-1, cul-4, F52C6.3, cul-5, cul-2, npl-4.1, npl-4.2, chn-1
